ZNF660 (zinc finger protein 660)
Homo sapiens, ChEA3 tissue library, heart

Content: genes co-expressed with the factor in samples of this tissue

Co-expressed genes (300):
ARID2, XRCC2, QSER1, REST, ZNF85, NUP155, RBL1, MCM8, BRIP1, ZNF124, PSMD10P1, SETD2, ZNF43, MPHOSPH9, CENPC, PRR14L, ZNF207, ZGRF1, ZNF708, RTTN, ZNF678, CFAP221, NIPBL, FIRRM, EBLN2,
ZNF681, DMTF1, WDR35, SLX4IP, UTP20, TJP1, TOPBP1, POU2F1, ZNF254, RBM12, TET1, SLC60A2, ICE2, ZNF107, ZNF644, GEN1, ZNF852, NUP153, ZNF551, LRP6, MAK, ZNF714, ZNF737, PRKDC, CPAP,
HELLS, PDS5B, CBX5, RANBP17, ZBTB34, SUV39H2, UGT1A1, ZNF93, CEP95, CNTRL, DICER1, ZSCAN12, MDM4, KIF15, MMS22L, ZNF445, ZNF134, SMARCAD1, FUBP1, PBX1, DTL, FAT3, RFX3, LIFR, JMJD1C,
ESCO2, ATAD2B, CCDC77, SP1, CCDC14, CNOT1, KIF18A, ADAM22, EZH2, RNFT2, LIN54, H1-3, ZNF519, N4BP2, MIS18BP1, BAZ1B, KIAA1958, ZNF606, FBXW12, WDR76, RBM26, FLVCR1, BPTF, CKAP5, HELB,
ZNF138, ZNF587, CPSF6, ZNF430, TUT4, TBC1D32, INTS2, PAXIP1, CCDC138, RAD54L2, STIL, ZNF141, BDP1, KDM6A, RAPGEF6, ZNF426, TIGD1, ERCC6L2, CCDC169, ZNF451, TPM3P9, CSPP1, STRBP, TIAM2, ZFP62,
ATP6V0A2, TTI1, CCNT2, SMAD2, NUP160, ANGEL2, VEZT, ZNF623, SPICE1, HNRNPRP1, RP11-677M14.6, CSMD3, ALMS1, DNA2, ANAPC1, ABI2, TNKS, CDKAL1, ZNF571, MLLT10, TRIM33, ZKSCAN3, ARHGAP32, CCDC150, BNIP3P17,
ZNF557, DDHD1, RP11-75A9.3, UBN2, MEIOC, RALGAPA1P1, LRIG3, SFPQ, CDC7, MSH5, CSE1L, MTPAP, WNK3, HIVEP1, POLD3, DDX18P1, POLE, PIK3C3, MTRFR, RP11-369K16.1, RTKN2, WAPL, AC004076.7, ZNF730, ZNF850,
ZNF521, RP1L1, ZNF195, SKA1, CDK6, RAD51B, ZNF480, ZNF35, CCDC30, TBC1D31, ACVR2B, NUP50, ZNF776, BTBD18, ZSCAN25, SECISBP2, ZDHHC15, NEMP1, CHD8, MSH2, SENP1, OFD1P17, U2SURP, MCM10, POLA1,
RP11-216N14.7, TMC2, FANCD2, SPATA6L, MAGI3, TPR, FAM111B, ASPM, TAS2R18P, TAS2R15P, HACE1, C4orf46, ZDBF2, ICE1, KANSL1, ZNF92, ZNF280C, ARHGAP19, GPR18, NUP205, TTC17, CASP2, TIA1, TCF20, MSL2,
CEP192, POFUT3, BMPR1A, APAF1, RP11-474L11.5, ZNF780A, INTU, MEX3C, ADGRL2, PGBD2, POMK, SIN3A, ZNF268, DDX18, TNRC6C, ZBTB8B, MBTD1, KIF23, SCAF8, DELEC1, ANKRD17, NDC1, CEP162, MRPL42, SMC3,
E2F2, PCDH7, MLH3, PHACTR2P1, RANBP2, DYNC2H1, RFC3, CHEK1, ATF7IP, ZNF236, ZNF431, AL023806.1, MSH6, ZMYM4, ERVW-1, MBD5, CCNJ, GRK3, RP11-8L18.2, PYGO1, TMTC2, CHD6, KIAA0753, NOL9, DDIAS,
DNAH6, KMT2A, CYB5R5, LATS1, ZNF792, RP11-255H23.2, FADS6, SOX5, DENND11, RP11-420K10.1, TLK2, GINS1, FBXO5, SENP5, KIAA0825, ZNF507, S100PBP, RARB, WDR19, XRCC5, USP51, WDFY3, PTBP2, RNF38, RFWD3
